Organism: Homo sapiens
Source: ChEA3, GTEx co-expression library
Content: the 300 genes whose expression follows the factor's most closely across GTEx samples

Co-expressed genes (300):
HDC SYT6 CALCR PNMA6F TUBB3 QRFPR SV2C GSX1 SLC35D3 DIRAS3 ZCCHC12 RAB3C VAT1L UCHL1 PNMA5 FNDC9 OTP RTP5 MAOB LRAT RADX CALB2 ACHE CALY LINC01166
PEG10 HCRTR2 AIRE LYPD6 NAP1L5 GNG2 INPP5F VSTM5 SLC18A2 CENPVL3 NGB CNGB1 GLRA2 KNCN TMEM17 SLC17A6 SNCG PEG3 B4GAT1 VWC2L ECE2 ELAVL2 SCN9A HAP1 SMIM10L2A
ADCYAP1 SYNGR3 TMEM35A DLX1 SSTR1 SCOC NPSR1 SCG2 MAGEL2 TACR3 TMEM130 C22orf42 FEZF1 NKX2-4 PSMD10 SOX14 TMEM255A LINC01930 TUBA1A STMN2 PABPC1L2B SMIM17 CXXC4 GABRA3 UNC5D
HRH3 GAD1 TUBB2A CENPVL1 PNMA2 SMIM10L2B NAP1L3 PITHD1 TMEM196 SLC22A17 SARAF GPRASP2 PMCH PODXL2 PCDH19 TERF2IP MC3R GNG4 ATP1A3 CELF6 INA BEX1 LY6H VGF PNMA8A
KBTBD6 PABPC1L2A GET1 TMEM114 ACOT7 LHX5 ZBTB8B BSCL2 RHBDD2 MIR137HG SEZ6L NXPH1 ATP6V1A KIFAP3 TM2D3 LUZP2 SNU13 SGSM1 PRDM12 ECEL1 CDS2 B3GAT2 SOX3 CD200 TCEAL7
MAP2 ERAS FBLL1 SCN3A SEC61A2 GRIK1 PNMA8B MINAR2 NDN PAK3 NECAP1 SOX11 LINC02525 SLC6A15 SLC26A11 SLC9A6 GAP43 HSDL1 ALK SMIM18 CTXN2 CRHBP RTL1 BEX4 GRM7
MLLT11 NUDT11 SST KIF21A TSPYL4 HMGCLL1 EFNB3 MANEAL RND2 DNER MAGEE1 KIF3A PNMA3 TMEM14A RUFY3 DNAJC6 LINC00237 FOXB1 RSPO2 DACH2 STMN1 YWHAG ATP8A2 SHISA9 MAGEH1
RFK BRINP3 SLC7A14 VMA21 TMIE ZDHHC22 ATCAY BEX3 LINC01776 PREPL MORN4 CASD1 KLHL1 EPDR1 LINC02136 CLCN6 MOAP1 CSMD3 GRIN2D RCN2 GRIN3A CAMK2N2 CADPS KLHDC10 SNX10
HS3ST4 PGM2L1 APBA1 TMEM59L CBLN4 DCAF12L2 GPR45 SORCS3 BEX5 GABRG3 PRDM13 RALYL EPB41L1 CCDC184 NORAD FNDC10 MEAF6 TRPC7 HACD3 GHRH FAM169A ZCCHC18 USP11 BEX2 SEMA4F
AASDHPPT R3HDML MAP1B SYT17 LRRC55 CELF4 NDFIP1 PRKAR1B PRKACB SHISAL2B TCEAL6 SUMO3 DCX IMPACT ZNF890P OPRK1 RPE65 NOL4L-DT GPR83 ZFR2 GABRG2 NUDT10 AP3M2 KCNC4 PTPRN
CSMD2 ATP13A2 GSPT2 MAGEE2 ATP9A NALF1 ATP6V1B2 NSG2 TMEM179 MAGED4 SYT13 WDR7 FBXL2 PCDH11Y PRMT2 DYNC1I1 SPOCK2 UHMK1 AGRP GDAP1 MAPRE3 MORF4L1 SV2A GALNT16 RAB18
B3GALNT1 GLRA3 ADGRA1 CLSTN3 MAP1LC3A PGRMC1 MRFAP1 NEXMIF MORF4L2 SERINC1 ARL6IP1 PHYHIPL CELF5 C2CD4C TRO CALM2 KCNIP1 TMED8 LRP8-DT ACTR6 PIANP MAP6 DYNLL2 MAP7D2 EID2B

Transcription factor: BSX (brain specific homeobox)
